GO term: L-tyrosine catabolic process
Species: Saccharomyces cerevisiae S288C
Database: Gene Ontology annotations
Description: The chemical reactions and pathways resulting in the breakdown of L-tyrosine.
Identifier: GO:0006572
Synonyms: tyrosine breakdown; tyrosine catabolism; tyrosine degradation
Parent terms: is a amino acid catabolic process; is a aromatic amino acid catabolic process; is a proteinogenic amino acid catabolic process
Aspect: biological process
Evidence codes: RCA reviewed computational analysis

Genes annotated directly: involved in, RCA (10):
ADH3 ARO9 ADH2 ARO8 PDC5 ADH4 ADH5 PDC1 ADH1 PDC6
